Organism: Saccharomyces cerevisiae S288C
Source: Saccharomyces Genome Database phenotype annotations

Genes whose perturbation gives this phenotype (201):
- ADE17: null, homozygous diploid, systematic mutation set, aluminium sulfate (2.4mM) PMID:37193668
- ADH1: null, homozygous diploid, systematic mutation set, aluminium sulfate (2.4mM) PMID:37193668
- AFB1: null, homozygous diploid, systematic mutation set, aluminium sulfate (2.4mM) PMID:37193668
- AGC1: null, homozygous diploid, systematic mutation set, aluminium sulfate (2.4mM) PMID:37193668
- AGP2: null, systematic mutation set PMID:16333747
- AIM20: null, homozygous diploid, systematic mutation set, aluminium sulfate (2.4mM) PMID:37193668
- AIM32: null, homozygous diploid, systematic mutation set, aluminium sulfate (2.4mM) PMID:37193668
- AMD1: null, homozygous diploid, systematic mutation set, aluminium sulfate (2.4mM) PMID:37193668
- ANP1: null, systematic mutation set PMID:16333747
- APE2: null, homozygous diploid, systematic mutation set, aluminium sulfate (2.4mM) PMID:37193668
- API2: null, homozygous diploid, systematic mutation set, aluminium sulfate (2.4mM) PMID:37193668
- AQY2: null, homozygous diploid, systematic mutation set, aluminium sulfate (2.4mM) PMID:37193668
- ARO1: null, homozygous diploid, systematic mutation set, aluminium sulfate (2.4mM) PMID:37193668
- ARO2: null, homozygous diploid, systematic mutation set, aluminium sulfate (2.4mM) PMID:37193668
- ARR1: null, homozygous diploid, systematic mutation set, aluminium sulfate (2.4mM) PMID:37193668
- ARR3: null, homozygous diploid, systematic mutation set, aluminium sulfate (2.4mM) PMID:37193668
- ASC1: null, homozygous diploid, systematic mutation set, aluminium sulfate (2.4mM) PMID:37193668
- ATG23 (Atg23p): null, homozygous diploid, systematic mutation set, aluminium sulfate (2.4mM) PMID:37193668
- BCK1: null, systematic mutation set PMID:16333747
- BDF1 (chromatin-binding protein BDF1): null, systematic mutation set PMID:16333747
- BUD19: null, systematic mutation set PMID:16333747
- BUD6: null, homozygous diploid, systematic mutation set, aluminium sulfate (2.4mM) PMID:37193668
- CAX4: null, systematic mutation set PMID:16333747
- CCH1: null, homozygous diploid, systematic mutation set, aluminium sulfate (2.4mM) PMID:37193668; null, classical genetics, aluminum chloride (50μg/ml), Al3+ sensitivity partially reversed by treatment with 100 μg/ml calcium, and enhanced by 5 mM EGTA t PMID:41427904
- CCR4: null, systematic mutation set PMID:16333747
- CCW14: null, homozygous diploid, systematic mutation set, aluminium sulfate (2.4mM) PMID:37193668
- CCZ1: null, homozygous diploid, systematic mutation set, aluminium sulfate (2.4mM) PMID:37193668
- CDA2: null, homozygous diploid, systematic mutation set, aluminium sulfate (2.4mM) PMID:37193668
- CDC40 (Cdc40p): null, systematic mutation set PMID:16333747
- CMS1 (Cms1p): null, homozygous diploid, systematic mutation set, aluminium sulfate (2.4mM) PMID:37193668
- CNB1: null, homozygous diploid, systematic mutation set, aluminium sulfate (2.4mM) PMID:37193668; null, classical genetics, aluminum chloride (100μg/ml), increased Al3+ sensitivity that is partially reversed by treatment with 100 μg/ml calcium, and furth PMID:41427904
- COG5: null, homozygous diploid, systematic mutation set, aluminium sulfate (2.4mM) PMID:37193668
- COG6: null, systematic mutation set PMID:16333747
- COG7: null, homozygous diploid, systematic mutation set, aluminium sulfate (2.4mM) PMID:37193668
- COG8: null, systematic mutation set PMID:16333747
- COX16: null, systematic mutation set PMID:16333747
- CRN1: null, homozygous diploid, systematic mutation set, aluminium sulfate (2.4mM) PMID:37193668
- CRZ1: null, classical genetics, aluminum chloride (100μg/ml), increased Al3+ sensitivity that is partially reversed by treatment with 100 μg/ml calcium, and furth PMID:41427904
- CST26 (putative acyltransferase): null, homozygous diploid, systematic mutation set, aluminium sulfate (2.4mM) PMID:37193668
- CVM1: null, homozygous diploid, systematic mutation set, aluminium sulfate (2.4mM) PMID:37193668
- CWH41: null, homozygous diploid, systematic mutation set, aluminium sulfate (2.4mM) PMID:37193668
- CYB5: null, homozygous diploid, systematic mutation set, aluminium sulfate (2.4mM) PMID:37193668
- DBP7 (putative ATP-dependent RNA helicase): null, homozygous diploid, systematic mutation set, aluminium sulfate (2.4mM) PMID:37193668
- DCR2: null, homozygous diploid, systematic mutation set, aluminium sulfate (2.4mM) PMID:37193668
- DOT5: null, homozygous diploid, systematic mutation set, aluminium sulfate (2.4mM) PMID:37193668
- DUS3: null, homozygous diploid, systematic mutation set, aluminium sulfate (2.4mM) PMID:37193668
- EAF1: null, homozygous diploid, systematic mutation set, aluminium sulfate (2.4mM) PMID:37193668
- ECM19: null, homozygous diploid, systematic mutation set, aluminium sulfate (2.4mM) PMID:37193668
- ECM7: null, homozygous diploid, systematic mutation set, aluminium sulfate (2.4mM) PMID:37193668
- ECM8: null, homozygous diploid, systematic mutation set, aluminium sulfate (2.4mM) PMID:37193668
- EMC5 (Emc5p): null, homozygous diploid, systematic mutation set, aluminium sulfate (2.4mM) PMID:37193668
- ERD1: null, homozygous diploid, systematic mutation set, aluminium sulfate (2.4mM) PMID:37193668
- ERG6: null, homozygous diploid, systematic mutation set, aluminium sulfate (2.4mM) PMID:37193668
- ERP1: null, homozygous diploid, systematic mutation set, aluminium sulfate (2.4mM) PMID:37193668
- ERV29: null, systematic mutation set PMID:16333747
- FAB1: null, homozygous diploid, systematic mutation set, aluminium sulfate (2.4mM) PMID:37193668
- FAR3: null, homozygous diploid, systematic mutation set, aluminium sulfate (2.4mM) PMID:37193668
- FES1: null, systematic mutation set PMID:16333747
- FRT2: null, homozygous diploid, systematic mutation set, aluminium sulfate (2.4mM) PMID:37193668
- GAS2: null, homozygous diploid, systematic mutation set, aluminium sulfate (2.4mM) PMID:37193668
- GOS1: null, systematic mutation set PMID:16333747; null, homozygous diploid, systematic mutation set, aluminium sulfate (2.4mM) PMID:37193668; null, classical genetics, aluminum chloride (100μg/ml), increased Al3+ sensitivity that is partially reversed by treatment with 100 μg/ml calcium, or by ove PMID:41427904
- GPH1: null, homozygous diploid, systematic mutation set, aluminium sulfate (2.4mM) PMID:37193668
- GRR1: null, homozygous diploid, systematic mutation set, aluminium sulfate (2.4mM) PMID:37193668
- GSF2: null, homozygous diploid, systematic mutation set, aluminium sulfate (2.4mM) PMID:37193668
- GTR2: null, homozygous diploid, systematic mutation set, aluminium sulfate (2.4mM) PMID:37193668
- HIR1 (Hir1p): null, homozygous diploid, systematic mutation set, aluminium sulfate (2.4mM) PMID:37193668
- HMT1: null, homozygous diploid, systematic mutation set, aluminium sulfate (2.4mM) PMID:37193668
- HOC1: null, homozygous diploid, systematic mutation set, aluminium sulfate (2.4mM) PMID:37193668
- HUR1: null, systematic mutation set PMID:16333747; null, homozygous diploid, systematic mutation set, aluminium sulfate (2.4mM) PMID:37193668
- IKI3: null, homozygous diploid, systematic mutation set, aluminium sulfate (2.4mM) PMID:37193668
- IRA2: null, homozygous diploid, systematic mutation set, aluminium sulfate (2.4mM) PMID:37193668
- LAM6: null, homozygous diploid, systematic mutation set, aluminium sulfate (2.4mM) PMID:37193668
- LDB18: null, homozygous diploid, systematic mutation set, aluminium sulfate (2.4mM) PMID:37193668
- LDH1: null, homozygous diploid, systematic mutation set, aluminium sulfate (2.4mM) PMID:37193668
- LRP1: null, homozygous diploid, systematic mutation set, aluminium sulfate (2.4mM) PMID:37193668
- LSM7: null, homozygous diploid, systematic mutation set, aluminium sulfate (2.4mM) PMID:37193668
- MAP2: null, homozygous diploid, systematic mutation set, aluminium sulfate (2.4mM) PMID:37193668
- MCH5: null, systematic mutation set PMID:16333747
- MDM1: null, homozygous diploid, systematic mutation set, aluminium sulfate (2.4mM) PMID:37193668
- MDM31: null, homozygous diploid, systematic mutation set, aluminium sulfate (2.4mM) PMID:37193668
- MFA1: null, homozygous diploid, systematic mutation set, aluminium sulfate (2.4mM) PMID:37193668
- MID1: null, classical genetics, aluminum chloride (100μg/ml), increased Al3+ sensitivity partially reversed by treatment with 100 μg/ml calcium, and enhanced by 5 PMID:41427904
- MIT1 (Mit1p): null, homozygous diploid, systematic mutation set, aluminium sulfate (2.4mM) PMID:37193668
- MLC2 (Mlc2p): null, homozygous diploid, systematic mutation set, aluminium sulfate (2.4mM) PMID:37193668
- MNN10: null, systematic mutation set PMID:16333747; null, homozygous diploid, systematic mutation set, aluminium sulfate (2.4mM) PMID:37193668
- MNN11: null, systematic mutation set PMID:16333747
- MNN2: null, homozygous diploid, systematic mutation set, aluminium sulfate (2.4mM) PMID:37193668
- MON1: null, homozygous diploid, systematic mutation set, aluminium sulfate (2.4mM) PMID:37193668
- MRT4: null, homozygous diploid, systematic mutation set, aluminium sulfate (2.4mM) PMID:37193668
- MSI1: null, homozygous diploid, systematic mutation set, aluminium sulfate (2.4mM) PMID:37193668
- MUM2: null, homozygous diploid, systematic mutation set, aluminium sulfate (2.4mM) PMID:37193668
- MVP1: null, homozygous diploid, systematic mutation set, aluminium sulfate (2.4mM) PMID:37193668
- NBP2: null, homozygous diploid, systematic mutation set, aluminium sulfate (2.4mM) PMID:37193668
- NCL1: null, homozygous diploid, systematic mutation set, aluminium sulfate (2.4mM) PMID:37193668
- NFG1: null, homozygous diploid, systematic mutation set, aluminium sulfate (2.4mM) PMID:37193668
- NGR1: null, homozygous diploid, systematic mutation set, aluminium sulfate (2.4mM) PMID:37193668
- NHA1: null, homozygous diploid, systematic mutation set, aluminium sulfate (2.4mM) PMID:37193668
- NRS1: null, homozygous diploid, systematic mutation set, aluminium sulfate (2.4mM) PMID:37193668
- NUP2: null, homozygous diploid, systematic mutation set, aluminium sulfate (2.4mM) PMID:37193668
- OGG1: null, homozygous diploid, systematic mutation set, aluminium sulfate (2.4mM) PMID:37193668
- OPI3: null, systematic mutation set PMID:16333747
- OPT2: null, homozygous diploid, systematic mutation set, aluminium sulfate (2.4mM) PMID:37193668
- OST6: null, homozygous diploid, systematic mutation set, aluminium sulfate (2.4mM) PMID:37193668
- PAC10: null, homozygous diploid, systematic mutation set, aluminium sulfate (2.4mM) PMID:37193668
- PAU23: null, homozygous diploid, systematic mutation set, aluminium sulfate (2.4mM) PMID:37193668
- PDL32: null, homozygous diploid, systematic mutation set, aluminium sulfate (2.4mM) PMID:37193668
- PDR8 (Pdr8p): null, homozygous diploid, systematic mutation set, aluminium sulfate (2.4mM) PMID:37193668
- PFF1 (Pff1p): null, homozygous diploid, systematic mutation set, aluminium sulfate (2.4mM) PMID:37193668
- PHO3: null, homozygous diploid, systematic mutation set, aluminium sulfate (2.4mM) PMID:37193668
- PHO5 (acid phosphatase PHO5): null, homozygous diploid, systematic mutation set, aluminium sulfate (2.4mM) PMID:37193668
- PIH1: null, homozygous diploid, systematic mutation set, aluminium sulfate (2.4mM) PMID:37193668
- PIN4: null, homozygous diploid, systematic mutation set, aluminium sulfate (2.4mM) PMID:37193668
- PMR1: null, systematic mutation set PMID:16333747; null, homozygous diploid, systematic mutation set, aluminium sulfate (2.4mM) PMID:37193668; null, classical genetics, aluminum chloride (100μg/ml), increased Al3+ sensitivity partially reversed by treatment with 100 μg/ml calcium, and enhanced by 5 PMID:41427904; 1 more
- PPR1: null, homozygous diploid, systematic mutation set, aluminium sulfate (2.4mM) PMID:37193668
- PPS1: null, homozygous diploid, systematic mutation set, aluminium sulfate (2.4mM) PMID:37193668
- PSO2: null, homozygous diploid, systematic mutation set, aluminium sulfate (2.4mM) PMID:37193668
- PSY3: null, homozygous diploid, systematic mutation set, aluminium sulfate (2.4mM) PMID:37193668
- PTK2: null, systematic mutation set PMID:16333747
- PUT7: null, homozygous diploid, systematic mutation set, aluminium sulfate (2.4mM) PMID:37193668
- RAD14: null, homozygous diploid, systematic mutation set, aluminium sulfate (2.4mM) PMID:37193668
- RAD5: null, homozygous diploid, systematic mutation set, aluminium sulfate (2.4mM) PMID:37193668
- RCK2: null, homozygous diploid, systematic mutation set, aluminium sulfate (2.4mM) PMID:37193668
- RCN2: null, homozygous diploid, systematic mutation set, aluminium sulfate (2.4mM) PMID:37193668
- RDH54: null, homozygous diploid, systematic mutation set, aluminium sulfate (2.4mM) PMID:37193668
- RGP1: null, systematic mutation set PMID:16333747
- RHO5: null, homozygous diploid, systematic mutation set, aluminium sulfate (2.4mM) PMID:37193668
- RIC1: null, systematic mutation set PMID:16333747; null, homozygous diploid, systematic mutation set, aluminium sulfate (2.4mM) PMID:37193668
- RNP1: null, homozygous diploid, systematic mutation set, aluminium sulfate (2.4mM) PMID:37193668
- ROX1: null, homozygous diploid, systematic mutation set, aluminium sulfate (2.4mM) PMID:37193668
- RPE1: null, systematic mutation set PMID:16333747
- RPL29: null, homozygous diploid, systematic mutation set, aluminium sulfate (2.4mM) PMID:37193668
- RPS1B (40S ribosomal protein eS1 RPS1B): null, homozygous diploid, systematic mutation set, aluminium sulfate (2.4mM) PMID:37193668
- RPS25B: null, homozygous diploid, systematic mutation set, aluminium sulfate (2.4mM) PMID:37193668
- RPS30A: null, homozygous diploid, systematic mutation set, aluminium sulfate (2.4mM) PMID:37193668
- RPS6B (40S ribosomal protein eS6 RPS6B): null, homozygous diploid, systematic mutation set, aluminium sulfate (2.4mM) PMID:37193668
- SAC1: null, systematic mutation set PMID:16333747; null, homozygous diploid, systematic mutation set, aluminium sulfate (2.4mM) PMID:37193668
- SAC7: null, homozygous diploid, systematic mutation set, aluminium sulfate (2.4mM) PMID:37193668
- SAS3: null, homozygous diploid, systematic mutation set, aluminium sulfate (2.4mM) PMID:37193668
- SAW1: null, homozygous diploid, systematic mutation set, aluminium sulfate (2.4mM) PMID:37193668
- SEA4: null, homozygous diploid, systematic mutation set, aluminium sulfate (2.4mM) PMID:37193668
- SEC66: null, homozygous diploid, systematic mutation set, aluminium sulfate (2.4mM) PMID:37193668
- SEI1: null, homozygous diploid, systematic mutation set, aluminium sulfate (2.4mM) PMID:37193668
- SFT2: null, homozygous diploid, systematic mutation set, aluminium sulfate (2.4mM) PMID:37193668
- SHE1: null, homozygous diploid, systematic mutation set, aluminium sulfate (2.4mM) PMID:37193668
- SIN4: null, homozygous diploid, systematic mutation set, aluminium sulfate (2.4mM) PMID:37193668
- SIT4: null, systematic mutation set PMID:16333747
- SKG1: null, homozygous diploid, systematic mutation set, aluminium sulfate (2.4mM) PMID:37193668
- SKI3: null, homozygous diploid, systematic mutation set, aluminium sulfate (2.4mM) PMID:37193668
- SLC1 (1-acylglycerol-3-phosphate O-acyltransferase SLC1): null, homozygous diploid, systematic mutation set, aluminium sulfate (2.4mM) PMID:37193668
- SLT2: null, systematic mutation set PMID:16333747; null, homozygous diploid, aluminium sulfate (2.4mM) PMID:37193668; null, homozygous diploid, systematic mutation set, aluminium sulfate (2.4mM) PMID:37193668
- SNF5: null, homozygous diploid, systematic mutation set, aluminium sulfate (2.4mM) PMID:37193668
- SRN2: null, homozygous diploid, systematic mutation set, aluminium sulfate (2.4mM) PMID:37193668
- SSO2: null, classical genetics, increasing growth defect with higher concentrations of aluminum PMID:29383568; null, homozygous diploid, systematic mutation set, aluminium sulfate (2.4mM) PMID:37193668
- SUT2: null, homozygous diploid, systematic mutation set, aluminium sulfate (2.4mM) PMID:37193668
- SWD1: null, homozygous diploid, systematic mutation set, aluminium sulfate (2.4mM) PMID:37193668
- SWI4: null, homozygous diploid, systematic mutation set, aluminium sulfate (2.4mM) PMID:37193668
- TAN1: null, homozygous diploid, systematic mutation set, aluminium sulfate (2.4mM) PMID:37193668
- THP1 (Thp1p): null, systematic mutation set PMID:16333747
- TIP1: null, homozygous diploid, systematic mutation set, aluminium sulfate (2.4mM) PMID:37193668
- TLG2: null, systematic mutation set PMID:16333747; null, homozygous diploid, systematic mutation set, aluminium sulfate (2.4mM) PMID:37193668
- TPO1: null, homozygous diploid, systematic mutation set, aluminium sulfate (2.4mM) PMID:37193668
- TRE1: null, homozygous diploid, systematic mutation set, aluminium sulfate (2.4mM) PMID:37193668
- UBC4: null, homozygous diploid, systematic mutation set, aluminium sulfate (2.4mM) PMID:37193668
- UBP3: null, homozygous diploid, systematic mutation set, aluminium sulfate (2.4mM) PMID:37193668
- UIP4: null, homozygous diploid, systematic mutation set, aluminium sulfate (2.4mM) PMID:37193668
- UNG1: null, homozygous diploid, systematic mutation set, aluminium sulfate (2.4mM) PMID:37193668
- VAM10: null, homozygous diploid, systematic mutation set, aluminium sulfate (2.4mM) PMID:37193668
- VHS3: null, homozygous diploid, systematic mutation set, aluminium sulfate (2.4mM) PMID:37193668
- VMA21: null, systematic mutation set PMID:16333747
- VPS15: null, systematic mutation set PMID:16333747; null, classical genetics, slow growth phenotype of null mutant exacerbated by addition of aluminum PMID:29383568
- VPS21: null, homozygous diploid, systematic mutation set, aluminium sulfate (2.4mM) PMID:37193668
- VPS30: null, homozygous diploid, systematic mutation set, aluminium sulfate (2.4mM) PMID:37193668
- VPS38: null, homozygous diploid, systematic mutation set, aluminium sulfate (2.4mM) PMID:37193668
- VPS4: null, homozygous diploid, systematic mutation set, aluminium sulfate (2.4mM) PMID:37193668
- VPS45 (Vps45p): null, systematic mutation set PMID:16333747
- VPS5: null, homozygous diploid, systematic mutation set, aluminium sulfate (2.4mM) PMID:37193668
- VPS51: null, systematic mutation set PMID:16333747
- VPS52: null, systematic mutation set PMID:16333747
- VPS53: null, homozygous diploid, systematic mutation set, aluminium sulfate (2.4mM) PMID:37193668
- VPS55: null, homozygous diploid, systematic mutation set, aluminium sulfate (2.4mM) PMID:37193668
- VPS61: null, systematic mutation set PMID:16333747
- VPS8: null, homozygous diploid, systematic mutation set, aluminium sulfate (2.4mM) PMID:37193668
- VPS9: null, homozygous diploid, systematic mutation set, aluminium sulfate (2.4mM) PMID:37193668
- YBP1: null, homozygous diploid, systematic mutation set, aluminium sulfate (2.4mM) PMID:37193668
- YBR062C: null, homozygous diploid, systematic mutation set, aluminium sulfate (2.4mM) PMID:37193668
- YBR287W: null, homozygous diploid, systematic mutation set, aluminium sulfate (2.4mM) PMID:37193668
- YEH2: null, homozygous diploid, systematic mutation set, aluminium sulfate (2.4mM) PMID:37193668
- YFT2: null, homozygous diploid, systematic mutation set, aluminium sulfate (2.4mM) PMID:37193668
- YKR104W: null, homozygous diploid, systematic mutation set, aluminium sulfate (2.4mM) PMID:37193668
- YLL053C: null, homozygous diploid, systematic mutation set, aluminium sulfate (2.4mM) PMID:37193668
- YLR001C: null, homozygous diploid, systematic mutation set, aluminium sulfate (2.4mM) PMID:37193668
- YLR012C: null, homozygous diploid, systematic mutation set, aluminium sulfate (2.4mM) PMID:37193668
- YLR036C (uncharacterized protein): null, homozygous diploid, systematic mutation set, aluminium sulfate (2.4mM) PMID:37193668
- YLR177W: null, homozygous diploid, systematic mutation set, aluminium sulfate (2.4mM) PMID:37193668
- YLR456W (pyridoxal 5'-phosphate synthase): null, homozygous diploid, systematic mutation set, aluminium sulfate (2.4mM) PMID:37193668
- YME1: null, homozygous diploid, systematic mutation set, aluminium sulfate (2.4mM) PMID:37193668
- YPR195C: null, homozygous diploid, systematic mutation set, aluminium sulfate (2.4mM) PMID:37193668
- YPT6: null, systematic mutation set PMID:16333747; null, classical genetics, slow growth phenotype of null mutant exacerbated by addition of aluminum PMID:29383568
- YPT7: null, homozygous diploid, systematic mutation set, aluminium sulfate (2.4mM) PMID:37193668
- YSP2 (Ysp2p): null, homozygous diploid, systematic mutation set, aluminium sulfate (2.4mM) PMID:37193668
- YTA7 (chromatin segregase YTA7): null, homozygous diploid, systematic mutation set, aluminium sulfate (2.4mM) PMID:37193668

Phenotype: metal resistance: decreased (aluminium(3+))
Parent terms: is a metal resistance: decreased
